microRNA set: RHO GTPases Activate Formins
Species: Homo sapiens
Database: miEAA, miRPathDB Reactome mature

microRNAs (30):
- hsa-miR-4641
- hsa-miR-652-3p
- hsa-miR-4520-2-3p
- hsa-miR-885-5p
- hsa-miR-193b-3p
- hsa-miR-99b-3p
- hsa-miR-125a-5p
- hsa-miR-96-3p
- hsa-miR-423-3p
- hsa-miR-6507-3p
- hsa-miR-224-5p
- hsa-miR-5003-5p
- hsa-miR-216b-5p
- hsa-miR-101-3p
- hsa-miR-633
- hsa-miR-192-5p
- hsa-miR-221-3p
- hsa-miR-92a-3p
- hsa-miR-4661-3p
- hsa-miR-605-5p
- hsa-miR-31-3p
- hsa-miR-133a-5p
- hsa-miR-483-3p
- hsa-miR-6750-5p
- hsa-miR-100-5p
- hsa-miR-6822-5p
- hsa-miR-215-5p
- hsa-miR-185-5p
- hsa-miR-16-5p
- hsa-miR-3613-3p
